Gene set: Femoral artery occlusion
Species: Homo sapiens
Database: Enrichr library DisGeNET
Set type: genes associated with a disease
Resource: https://www.disgenet.org

Genes (9):
- ANGPT1 (angiopoietin 1)
- ANGPT2 (angiopoietin 2)
- CCL2 (C-C motif chemokine ligand 2)
- EGLN1 (egl-9 family hypoxia inducible factor 1)
- FGF13 (fibroblast growth factor 13)
- FGF2 (fibroblast growth factor 2)
- MIR100 (microRNA 100)
- RAF1 (Raf-1 proto-oncogene, serine/threonine kinase)
- RAP2A (RAP2A, member of RAS oncogene family)
